# cell junction organization

Organism: Homo sapiens
Source: Harmonizome dataset GO Biological Process Annotations 2023
Set type: biological process
Association: gene-biological process associations from curated gene annotations
Measurement: association by literature curation

A process that is carried out at the cellular level which results in the assembly, arrangement of constituent parts, or disassembly of a cell junction. A cell junction is a specialized region of connection between two cells or between a cell and the extracellular matrix. (Gene Ontology, GO_0034330)

Genes (63):
TJP2, TGFB2, WNT7B, CAPZA1, AGRN, CHRNA7, SNCG, TGFB3, GRM5, GRHL2, L1CAM, SEMA3E, MAPT, PAK3, LIMS1, PPFIA2, NLGN2, OPHN1, VMP1, PPFIA3, CXADR, MARVELD2, AJM1, OCLN, SH3BP1,
HMCN2, CDC42, LIMS2, MARVELD3, NLGN4X, RAB8B, SMAD3, PRKCI, RHOA, APBB2, CBLN2, SLC8A3, SLC8A2, PIN1, LRP4, CLDN3, NLGN3, PSEN1, PPFIA4, TJP1, RAB39B, APP, PKHD1, TJP3, DVL1,
PTK7, CBLN1, SNCA, ELFN1, CTNND2, C1QA, TGFB1, PPFIA1, SNCB, MYOT, CLDN1, MYO9A, SLC6A1

Link: http://amigo.geneontology.org/amigo/term/GO_0034330
